HIC2 (HIC ZBTB transcriptional repressor 2)
Homo sapiens, GTRD 20.06

Method: at least one ChIP-seq meta-cluster of the factor in the promoter, -1000 to +100 bp from the transcription start site

Bound genes (2):
ALPK1, CHD1
